Cell type: M2 macrophage, Intestine, Colon Cancer
Species: Homo sapiens
Database: CellMarker 2.0
Cell Ontology: CL:0000890
Papers: M2 Macrophage-Derived Exosomes Promote Cell Migration and Invasion in Colon Cancer. Cancer research 2019 (PMID 30401711)
Tissue: Intestine
Condition: Colon Cancer

Marker genes (3):
- CD163 (CD163 molecule): experiment (PMID 30401711)
- CD68 (CD68 molecule): experiment (PMID 30401711)
- MRC1 (mannose receptor C-type 1): reported as CD206; experiment (PMID 30401711)
